cataract 20 multiple types
Homo sapiens, GenCC gene-disease validity submissions

Identifier: MONDO:0007284

Genes (1):
- CRYGS (crystallin gamma S): strong (autosomal dominant, Ambry Genetics); strong (autosomal dominant, Labcorp Genetics (formerly Invitae)) PMID:11121426 PMID:12079281; definitive (autosomal dominant, G2P) PMID:16141006 PMID:18587492
